Weissenbacher-Zweymuller syndrome
Danio rerio, Alliance of Genome Resources disease annotations

An osteochondrodysplasia that results in shortened long bones and distinct facial abnormalities.

Identifier: DOID:4258
Synonyms: cleft palate 1; glossoptosis, micrognathia, and cleft palate; Piere-Robin syndrome; Pierre Robin's Sequence; Pierre Robin malformation; Pierre Robin Sequence
Parent terms: is a syndrome; is a osteochondrodysplasia; is a Jaw Abnormalities
Child terms with annotated genes: Carey-Fineman-Ziter syndrome (1); otospondylomegaepiphyseal dysplasia, autosomal dominant (1); Catel Manzke syndrome (1); TARP syndrome (1)
Evidence codes: IEA electronic annotation

Associated genes (7):
- acvr2ab (activin A receptor type 2Ab): implicated via orthology, IEA based on Acvr2a (Mmu)
- tfr1a (transferrin receptor 1a): implicated via orthology, IEA based on Tfrc (Mmu)
- acvr2aa (activin A receptor type 2Aa): implicated via orthology, IEA based on Acvr2a (Mmu)
- sox11b (SRY-box transcription factor 11b): implicated via orthology, IEA based on Sox11 (Mmu)
- tfr1b (transferrin receptor 1b): implicated via orthology, IEA based on Tfrc (Mmu)
- mapk1 (mitogen-activated protein kinase 1): implicated via orthology, IEA based on Mapk1 (Mmu)
- sox11a (SRY-box transcription factor 11a): implicated via orthology, IEA based on Sox11 (Mmu)

Further genes annotated to more specific terms (4):
mymk tgds rbm10 col11a2
